# GO0010976 positive regulation of neuron projection development

Organism: Homo sapiens
Source: miEAA, miRWalk GO mature

microRNAs (78):
- hsa-miR-222-3p
- hsa-miR-424-5p
- hsa-miR-744-5p
- hsa-let-7b-5p
- hsa-miR-148b-3p
- hsa-miR-455-3p
- hsa-miR-192-5p
- hsa-miR-425-5p
- hsa-miR-101-3p
- hsa-miR-125b-5p
- hsa-miR-26a-5p
- hsa-miR-7-5p
- hsa-miR-126-3p
- hsa-miR-34c-5p
- hsa-miR-330-5p
- hsa-miR-9-5p
- hsa-miR-34b-3p
- hsa-miR-375-3p
- hsa-miR-324-5p
- hsa-miR-29c-3p
- hsa-miR-340-5p
- hsa-miR-505-5p
- hsa-miR-140-3p
- hsa-miR-34a-5p
- hsa-miR-186-5p
- hsa-miR-215-5p
- hsa-miR-106b-5p
- hsa-miR-103a-3p
- hsa-miR-25-3p
- hsa-miR-769-5p
- hsa-miR-562
- hsa-miR-125a-5p
- hsa-miR-23b-3p
- hsa-miR-449a
- hsa-miR-99a-5p
- hsa-miR-17-5p
- hsa-miR-199a-5p
- hsa-miR-183-5p
- hsa-miR-26b-5p
- hsa-miR-378a-3p
- hsa-miR-548q
- hsa-miR-21-5p
- hsa-miR-32-5p
- hsa-miR-16-5p
- hsa-miR-10a-5p
- hsa-miR-193b-3p
- hsa-miR-1-3p
- hsa-miR-197-3p
- hsa-miR-328-3p
- hsa-miR-320a-3p
- hsa-miR-449b-5p
- hsa-miR-124-3p
- hsa-miR-181b-5p
- hsa-miR-200c-3p
- hsa-miR-29a-3p
- hsa-miR-30e-3p
- hsa-miR-92a-3p
- hsa-miR-484
- hsa-miR-423-3p
- hsa-miR-30a-5p
- hsa-miR-223-3p
- hsa-miR-155-5p
- hsa-miR-138-5p
- hsa-miR-206
- hsa-miR-130a-3p
- hsa-miR-133b
- hsa-miR-9-3p
- hsa-miR-34b-5p
- hsa-miR-296-3p
- hsa-miR-335-5p
- hsa-miR-128-3p
- hsa-miR-93-5p
- hsa-miR-1303
- hsa-miR-196a-5p
- hsa-miR-23a-5p
- hsa-miR-346
- hsa-miR-199a-3p
- hsa-miR-31-5p
